# chr4 2179000 2184629

Organism: Arabidopsis thaliana
Source: miEAA, miRBase Cluster precursor

microRNAs (2):
- ath-MIR3932a
- ath-MIR841b
